# haustorium

Organism: Homo sapiens
Source: Harmonizome dataset COMPARTMENTS Text-mining Protein Localization Evidence Scores
Set type: cellular component
Association: protein-cellular component associations from automated text-mining of biomedical literature
Measurement: association by text-mining

A projection from a cell or tissue that penetrates the host's cell wall and invaginates the host cell membrane. (Gene Ontology, GO_0085035)

Genes (98):
ATN1, SLC15A4, PRAM1, CAPN1, ARMC9, SH2D3A, MGAM, MGP, SOD2, ALPG, DSE, ALPL, ALPP, PLEKHB1, NIN, PRODH, LOX, GLUL, CAT, HMGA2, ACP3, AGL, TPD52L1, DUSP11, GRHL1,
SLC29A2, BBS9, GMPS, SLC20A1, GSR, HOXC6, CTSC, GIN1, GLRA1, USP9X, DNAH8, MLEC, MAFF, ERH, XPR1, NCKAP1, NUP85, ALDH18A1, FGD1, EDF1, STK3, RBBP9, APRT, PRTN3, PMM2,
CPOX, SEH1L, SMAD4, KDELR1, MYB, GBE1, GUSB, XPOT, STK26, MTR, MIER1, MSH6, UROD, INF2, TECR, SLC25A18, SV2C, SPX, ZNF346, SP7, SCD, GLO1, NOL3, KLK15, SQLE,
NOCT, MAT1A, KLF6, MON1A, SLC26A2, PPARGC1B, NUP133, CHRFAM7A, DHRS2, G6PD, ETFA, MN1, STX8, TNFRSF11A, GSTA3, ASS1, GSTA2, GSTA4, GSTA1, DDX19B, LRBA, NBPF10, FAM20C
